increased skeletal muscle fiber size
Mus musculus, Mouse Genome Informatics, Mammalian Phenotype annotations of single-gene genotypes

increase in the size of the large multinucleated cells that make up the skeletal muscles

Identifier: MP:0009399
Synonyms: increased skeletal muscle fibre size; skeletal muscle fiber hypertrophy; skeletal muscle fibre hypertrophy
Parent terms: is a abnormal skeletal muscle fiber size
Child terms with annotated genes: increased skeletal muscle fiber diameter (15)

Genes whose perturbation gives this phenotype (23):
- Tmem182 (transmembrane protein 182): Tmem182<em1Cya>/Tmem182<em1Cya> PMID:34427057
- Trim63 (tripartite motif-containing 63): Trim63<tm1Slbt>/Trim63<tm1Slbt> PMID:18157088
- Fkrp (fukutin related protein): Fkrp<tm1.1Pg>/Fkrp<tm1.1Pg> PMID:26574668
- Smn1 (survival motor neuron 1): Smn1<tm1.1Dscd>/Smn1<tm1.1Dscd> PMID:20705738
- Myh4 (myosin, heavy polypeptide 4, skeletal muscle): Myh4<tm1Lnwd>/Myh4<tm1Lnwd> PMID:11171584
- Scn4a (sodium channel, voltage-gated, type IV, alpha): Scn4a<m1Aaa>/Scn4a<+> PMID:25348630
- Plec (plectin): Plec<tm5Gwi>/Plec<tm5Gwi> PMID:18490514
- Nr1d1 (nuclear receptor subfamily 1, group D, member 1): Nr1d1<tm1Ven>/Nr1d1<tm1Ven> PMID:15374821
- Magel2 (MAGE family member L2): Magel2<tm1Stw>/Magel2<tm1Stw> PMID:27436578
- Trim55 (tripartite motif-containing 55): Trim55<tm1Slbt>/Trim55<tm1Slbt> PMID:18157088
- Elmo2 (engulfment and cell motility 2): Elmo2<tm2.1Jfco>/Elmo2<tm2.1Jfco> PMID:36400788
- Chd4 (chromodomain helicase DNA binding protein 4): Chd4<em1Flc>/Chd4<em1Flc> PMID:37254794
- Des (desmin): Des<tm1Cba>/Des<tm1Cba> PMID:18490514
- Mmp14 (matrix metallopeptidase 14 (membrane-inserted)): Mmp14<tm1Ski>/Mmp14<tm1Ski> PMID:16926191
- Sgcg (sarcoglycan, gamma (dystrophin-associated glycoprotein)): Sgcg<tm1Oza>/Sgcg<tm1Oza> PMID:12609501
- Pik3r1 (phosphoinositide-3-kinase regulatory subunit 1): Pik3r1<tm1Dfr>/Pik3r1<tm1Dfr> PMID:11062485; Pik3r1<tm2Dfr>/Pik3r1<tm2Dfr>
- Mstn (myostatin): Mstn<tm1Sjl>/Mstn<tm1Sjl> PMID:9139826
- Tbc1d7 (TBC1 domain family, member 7): Tbc1d7<em1Hms>/Tbc1d7<em1Hms> PMID:35584673
- Itga7 (integrin alpha 7): Itga7<tm1Umr>/Itga7<tm1Umr> PMID:9354797
- Dmd (dystrophin, muscular dystrophy): Dmd<tm1.1Khan>/Y PMID:15694376; Dmd<em1Wehi>/Y PMID:38602028
- Dysf (dysferlin): Dysf<tm1Meho>/Dysf<tm1Meho> PMID:15254015
- Cav2 (caveolin 2): Cav2<tm1Mls>/Cav2<tm1Mls> PMID:17200204
- Dnm2 (dynamin 2): Dnm2<tm1.1Ics>/Dnm2<+> PMID:20858595

Further genes annotated to more specific terms (11):
- Gas7 (growth arrest specific 7)
- Ppp3ca (protein phosphatase 3, catalytic subunit, alpha isoform)
- Myf5 (myogenic factor 5)
- Pla2g4a (phospholipase A2, group IVA (cytosolic, calcium-dependent))
- Stac3 (SH3 and cysteine rich domain 3)
- Synm (synemin, intermediate filament protein)
- Atp7a (ATPase, copper transporting, alpha polypeptide)
- Tnnt1 (troponin T1, skeletal, slow)
- Pabpn1 (poly(A) binding protein, nuclear 1)
- Obscn (obscurin, cytoskeletal calmodulin and titin-interacting RhoGEF)
- Myoz1 (myozenin 1)
